Organism: Rattus norvegicus
Source: Gene Ontology annotations
Aspect: biological process
Evidence codes: ISS sequence or structural similarity

Genes annotated directly (1):
- Sdhaf2 (succinate dehydrogenase complex assembly factor 2): involved in, ISS

GO term: protein-FAD linkage
The formation of a linkage between a protein amino acid and flavin-adenine dinucleotide (FAD).
Identifier: GO:0018293
Parent terms: is a protein modification process
